GO term: cytosolic transport
Species: Homo sapiens
Database: Gene Ontology annotations
Description: The directed movement of substances or organelles within the cytosol.
Identifier: GO:0016482
Parent terms: is a intracellular transport
Child terms with annotated genes: Golgi to endosome transport (18); retrograde transport, endosome to Golgi (106); vesicle-mediated cholesterol transport (9); Golgi to lysosome transport (13); dense core granule transport (9)
Aspect: biological process
Evidence codes: IEA electronic annotation

Genes annotated directly (2):
- VPS53 (VPS53 subunit of GARP complex): involved in, IEA
- SRSF10 (serine and arginine rich splicing factor 10): involved in, IEA

Further genes annotated to more specific terms (139):
- ALDH7A1 (aldehyde dehydrogenase 7 family member A1)
- ANKFY1 (ankyrin repeat and FYVE domain containing 1)
- AP1AR (adaptor related protein complex 1 associated regulatory protein)
- AP1G1 (adaptor related protein complex 1 subunit gamma 1)
- AP2A1 (adaptor related protein complex 2 subunit alpha 1)
- AP4M1 (adaptor related protein complex 4 subunit mu 1)
- ARFRP1 (ARF related protein 1)
- ARL1 (ARF like GTPase 1)
- ARL8B (ARF like GTPase 8B)
- ATP9A (ATPase phospholipid transporting 9A)
- BAIAP3 (BAI1 associated protein 3)
- BET1L (Bet1 golgi vesicular membrane trafficking protein like)
- BLTP3B (bridge-like lipid transfer protein family member 3B)
- CCDC91 (coiled-coil domain containing 91)
- CES1 (carboxylesterase 1)
- CLN3 (CLN3 lysosomal/endosomal transmembrane protein, battenin)
- CLN5 (CLN5 lysosomal BMP synthase)
- CLTC (clathrin heavy chain)
- CLTCL1 (clathrin heavy chain like 1)
- CORO7 (coronin 7)
- DCTN1 (dynactin subunit 1)
- DENND2A (DENN domain containing 2A)
- DENND5A (DENN domain containing 5A)
- DOP1A (DOP1 leucine zipper like protein A)
- DOP1B (DOP1 leucine zipper like protein B)
- EHD3 (EH domain containing 3)
- EPS15 (epidermal growth factor receptor pathway substrate 15)
- ERC1 (ELKS/RAB6-interacting/CAST family member 1)
- EVI5 (ecotropic viral integration site 5)
- GAK (cyclin G associated kinase)
- GBF1 (golgi brefeldin A resistant guanine nucleotide exchange factor 1)
- GCC2 (GRIP and coiled-coil domain containing 2)
- GGA1 (golgi associated, gamma adaptin ear containing, ARF binding protein 1)
- GOSR1 (golgi SNAP receptor complex member 1)
- HEATR5A (HEAT repeat containing 5A)
- HEATR5B (HEAT repeat containing 5B)
- IGF2R (insulin like growth factor 2 receptor)
- KIF16B (kinesin family member 16B)
- KIF1A (kinesin family member 1A)
- KIF1B (kinesin family member 1B)
- KIF1C (kinesin family member 1C)
- KIF5A (kinesin family member 5A)
- KIF5B (kinesin family member 5B)
- KLHL20 (kelch like family member 20)
- LAMP1 (lysosome associated membrane protein 1)
- LAPTM5 (lysosomal protein transmembrane 5)
- LEPROT (leptin receptor overlapping transcript)
- LEPROTL1 (leptin receptor overlapping transcript like 1)
- M6PR (mannose-6-phosphate receptor, cation dependent)
- MAGEL2 (MAGE family member L2)
- MON2 (MON2 regulator of endosome-to-Golgi trafficking)
- PHETA1 (PH domain containing endocytic trafficking adaptor 1)
- PHETA2 (PH domain containing endocytic trafficking adaptor 2)
- PIKFYVE (phosphoinositide kinase, FYVE-type zinc finger containing)
- PIP4K2A (phosphatidylinositol-5-phosphate 4-kinase type 2 alpha)
- PPFIA2 (PPFI scaffold protein A2)
- PREPL (prolyl endopeptidase like)
- RAB14 (RAB14, member RAS oncogene family)
- RAB29 (RAB29, member RAS oncogene family)
- RAB41 (RAB41, member RAS oncogene family)
- RAB4B (RAB4B, member RAS oncogene family)
- RAB6A (RAB6A, member RAS oncogene family)
- RAB6B (RAB6B, member RAS oncogene family)
- RAB6C (RAB6C, member RAS oncogene family)
- RAB6D (RAB6D, member RAS oncogene family)
- RAB7A (RAB7A, member RAS oncogene family)
- RAB7B (RAB7B, member RAS oncogene family)
- RAB9A (RAB9A, member RAS oncogene family)
- RAB9B (RAB9B, member RAS oncogene family)
- RBSN (rabenosyn, RAB effector)
- RCSD1 (RCSD domain containing 1)
- RGP1 (RGP1 partner of RAB6A GEF complex)
- RHOBTB3 (Rho related BTB domain containing 3)
- RIC1 (RIC1 partner of RAB6A GEF complex)
- RNF126 (ring finger protein 126)
- RUFY1 (RUN and FYVE domain containing 1)
- SGSM2 (small G protein signaling modulator 2)
- SLC66A2 (solute carrier family 66 member 2)
- SNX1 (sorting nexin 1)
- SNX12 (sorting nexin 12)
- SNX2 (sorting nexin 2)
- SNX3 (sorting nexin 3)
- SNX32 (sorting nexin 32)
- SNX5 (sorting nexin 5)
- SNX6 (sorting nexin 6)
- SNX8 (sorting nexin 8)
- SORL1 (sortilin related receptor 1)
- SORT1 (sortilin 1)
- SPAG9 (sperm associated antigen 9)
- STX10 (syntaxin 10)
- STX16 (syntaxin 16)
- STX5 (syntaxin 5)
- STX6 (syntaxin 6)
- SYBU (syntabulin)
- SYS1 (SYS1 golgi trafficking protein)
- SYT4 (synaptotagmin 4)
- SYT7 (synaptotagmin 7)
- TANC2 (tetratricopeptide repeat, ankyrin repeat and coiled-coil containing 2)
- TBC1D10A (TBC1 domain family member 10A)
- TBC1D10B (TBC1 domain family member 10B)
- TBC1D10C (TBC1 domain family member 10C)
- TBC1D14 (TBC1 domain family member 14)
- TBC1D17 (TBC1 domain family member 17)
- TBC1D23 (TBC1 domain family member 23)
- TBC1D5 (TBC1 domain family member 5)
- TMEM50A (transmembrane protein 50A)
- TMEM50B (transmembrane protein 50B)
- TMEM87A (transmembrane protein 87A)
- TMEM87B (transmembrane protein 87B)
- TMF1 (TATA element modulatory factor 1)
- TPCN2 (two pore segment channel 2)
- TRAPPC10 (trafficking protein particle complex subunit 10)
- TRAPPC2 (trafficking protein particle complex subunit 2)
- TRAPPC2B (trafficking protein particle complex subunit 2B)
- TRAPPC2L (trafficking protein particle complex subunit 2L)
- TRAPPC9 (trafficking protein particle complex subunit 9)
- TRIM27 (tripartite motif containing 27)
- UBE2O (ubiquitin conjugating enzyme E2 O)
- VAMP3 (vesicle associated membrane protein 3)
- VPS13A (vacuolar protein sorting 13 homolog A)
- VPS13C (vacuolar protein sorting 13 homolog C)
- VPS26A (VPS26 retromer complex component A)
- VPS26B (VPS26 retromer complex component B)
- VPS29 (VPS29 retromer complex component)
- VPS35 (VPS35 retromer complex component)
- VPS51 (VPS51 subunit of GARP complex)
- VPS52 (VPS52 subunit of GARP complex)
- VPS54 (VPS54 subunit of GARP complex)
- VTI1A (vesicle transport through interaction with t-SNAREs 1A)
- VTI1B (vesicle transport through interaction with t-SNAREs 1B)
- WASH2P (WASP family homolog 2, pseudogene)
- WASH3P (WASP family homolog 3, pseudogene)
- WASH4P (WASP family homolog 4, pseudogene)
- WASH6P (WASP family homolog 6, pseudogene)
- WASHC1 (WASH complex subunit 1)
- WASHC2A (WASH complex subunit 2A)
- WASHC2C (WASH complex subunit 2C)
- WIPF3 (WAS/WASL interacting protein family member 3)
- YKT6 (YKT6 vesicular SNARE protein)
